Organism: Danio rerio
Source: Alliance of Genome Resources disease annotations
Evidence codes: IEA electronic annotation

Associated genes (8):
- cxcl8a (C-X-C motif chemokine ligand 8a): marker via orthology, IEA based on CXCL8 (Hsa)
- cxcl8b.1 (C-X-C motif chemokine ligand 8b, tandem duplicate 1): marker via orthology, IEA based on CXCL8 (Hsa)
- cxcl8b.3 (C-X-C motif chemokine ligand 8b, tandem duplicate 3): marker via orthology, IEA based on CXCL8 (Hsa)
- mhc2d8.45b1 (major histocompatibility complex class II d8.45b1): implicated via orthology, IEA based on HLA-DQB1 (Hsa)
- mhc2dab (major histocompatibility complex class II DAB gene): implicated via orthology, IEA based on HLA-DQB1 (Hsa)
- mhc2dbb (major histocompatibility complex class II DBB gene): implicated via orthology, IEA based on HLA-DQB1 (Hsa)
- mhc2dcb (major histocompatibility complex class II DCB gene): implicated via orthology, IEA based on HLA-DQB1 (Hsa)
- mhc2dgb (major histocompatibility complex class II DGB gene): implicated via orthology, IEA based on HLA-DQB1 (Hsa)

Disease: chikungunya
A viral infectious disease that results in infection located in joint, has material basis in Chikungunya virus (Alphavirus chikungunya), which is transmitted by Aedes mosquito bite. The infection has symptom fever, has symptom arthralgia, and has symptom maculopapular rash.
Identifier: DOID:0050012
Synonyms: chikungunya fever; Chikungunya Virus Infection; Chikungunya Virus Infections
Parent terms: is a Alphavirus Infections
